Organism: Gallus gallus
Source: Gene Ontology annotations
Aspect: biological process
Evidence codes: IEA electronic annotation

Genes annotated directly: involved in, IEA (4):
SLC6A1, SLC1A2, SLC6A4, SLC6A2

Further genes annotated to more specific terms (8):
PARK7, LOC112533511, SLC18A3, SLC22A3, SLC18B1, SLC29A4, A0A8V0Z2H4, SLC18A2

GO term: neurotransmitter reuptake
The directed movement of neurotransmitter molecules from the extrasynaptic space into the presynaptic cytosol.
Identifier: GO:0098810
Parent terms: is a neurotransmitter uptake; is a establishment of localization in cell
Child terms with annotated genes: dopamine uptake involved in synaptic transmission (2); serotonin uptake (8); amino acid neurotransmitter reuptake (1)
